Organism: Danio rerio
Source: Alliance of Genome Resources disease annotations
Evidence codes: IEA electronic annotation

Associated genes (2):
- csf1rb (colony stimulating factor 1 receptor, b): implicated via orthology, IEA based on CSF1R (Hsa)
- csf1ra (colony stimulating factor 1 receptor, a): implicated via orthology, IEA based on CSF1R (Hsa)

Disease: adult-onset leukoencephalopathy with axonal spheroids and pigmented glia
A leukodystrophy that is characterized by progressive dementia, apraxia, apathy, impaired balance, parkinsonism, spasticity and epilepsy and has material basis in heterozygous mutation in the CSF1R gene on chromosome 5q32.
Identifier: DOID:0080523
Synonyms: adult-onset leukodystrophy with neuroaxonal spheroids; ALSP; autosomal dominant leukoencephalopathy with neuroaxonal spheroids; familial dementia, Neumann type; familial progressive subcortical gliosis; GLIOSIS, FAMILIAL PROGRESSIVE SUBCORTICAL
Parent terms: is a autosomal dominant disease; is a leukodystrophy; is a Leukoencephalopathies
